# polyamine oxidase activity

Organism: Caenorhabditis elegans
Source: Gene Ontology annotations
Aspect: molecular function
Evidence codes: IBA biological aspect of ancestor

Catalysis of the oxidative degradation or interconversion of polyamines.

Genes annotated directly (2):
- amx-3 (Amine oxidase domain-containing protein): enables, IBA
- hpo-15 (Amine oxidase domain-containing protein): enables, IBA

Identifier: GO:0046592
Parent terms: is a oxidoreductase activity, acting on the CH-NH group of donors, oxygen as acceptor
